negative regulation of erythrocyte differentiation (GO:0045647)
Homo sapiens, miEAA, GO Annotations indirect mature

microRNAs (246):
hsa-miR-3144-5p, hsa-miR-8061, hsa-miR-130b-3p, hsa-miR-155-5p, hsa-miR-6836-3p, hsa-miR-8070, hsa-miR-4317, hsa-miR-6758-5p, hsa-miR-4753-3p, hsa-miR-491-5p, hsa-miR-5585-3p, hsa-miR-6499-3p, hsa-miR-1972, hsa-miR-520a-5p, hsa-miR-3185, hsa-miR-450b-3p, hsa-miR-1909-5p, hsa-miR-624-3p, hsa-miR-374b-5p, hsa-miR-223-3p, hsa-miR-8085, hsa-miR-7107-3p, hsa-miR-30b-5p, hsa-miR-5089-5p, hsa-miR-4695-5p,
hsa-miR-181b-5p, hsa-miR-548ar-3p, hsa-miR-100-3p, hsa-miR-7111-5p, hsa-miR-6829-3p, hsa-miR-181d-5p, hsa-miR-3910, hsa-miR-320a-3p, hsa-miR-4504, hsa-miR-198, hsa-miR-3157-5p, hsa-miR-548g-3p, hsa-miR-4756-5p, hsa-miR-4720-3p, hsa-miR-4447, hsa-miR-302b-5p, hsa-miR-92a-2-5p, hsa-miR-30e-3p, hsa-miR-4652-5p, hsa-miR-4493, hsa-miR-4709-3p, hsa-miR-335-3p, hsa-miR-4525, hsa-miR-135b-5p, hsa-miR-4441,
hsa-miR-376a-5p, hsa-miR-4524a-3p, hsa-miR-4295, hsa-miR-4795-3p, hsa-miR-96-5p, hsa-miR-30e-5p, hsa-miR-215-3p, hsa-miR-6837-5p, hsa-miR-6833-3p, hsa-miR-548a-3p, hsa-miR-7843-5p, hsa-miR-4758-5p, hsa-miR-6721-5p, hsa-let-7a-5p, hsa-miR-1343-5p, hsa-miR-6773-3p, hsa-miR-3681-3p, hsa-miR-30a-3p, hsa-miR-130a-3p, hsa-miR-4723-5p, hsa-miR-5190, hsa-miR-6778-3p, hsa-miR-6134, hsa-miR-6856-5p, hsa-miR-6853-3p,
hsa-miR-495-5p, hsa-miR-124-3p, hsa-miR-183-5p, hsa-miR-3919, hsa-miR-4425, hsa-miR-4297, hsa-miR-423-5p, hsa-miR-548c-3p, hsa-miR-454-3p, hsa-miR-6832-3p, hsa-miR-6798-5p, hsa-miR-5187-5p, hsa-miR-4632-5p, hsa-miR-216a-3p, hsa-miR-6504-3p, hsa-miR-3140-3p, hsa-miR-19a-3p, hsa-miR-6754-5p, hsa-miR-4668-5p, hsa-miR-103a-2-5p, hsa-miR-196b-5p, hsa-miR-126-5p, hsa-miR-4481, hsa-miR-548av-3p, hsa-miR-340-5p,
hsa-miR-9500, hsa-miR-3667-3p, hsa-miR-30c-5p, hsa-miR-3944-5p, hsa-miR-6868-3p, hsa-miR-148a-3p, hsa-miR-4665-5p, hsa-miR-4266, hsa-miR-5003-5p, hsa-miR-5581-5p, hsa-miR-1238-5p, hsa-miR-27b-3p, hsa-miR-581, hsa-miR-346, hsa-miR-29a-3p, hsa-miR-6873-5p, hsa-miR-30a-5p, hsa-miR-128-3p, hsa-miR-6791-3p, hsa-miR-3074-5p, hsa-miR-4728-5p, hsa-miR-3977, hsa-miR-6888-5p, hsa-miR-6830-5p, hsa-miR-3148,
hsa-miR-4658, hsa-miR-19b-3p, hsa-miR-26a-5p, hsa-miR-8485, hsa-miR-4436b-3p, hsa-miR-1296-3p, hsa-miR-6728-5p, hsa-miR-214-3p, hsa-miR-30d-5p, hsa-miR-605-3p, hsa-miR-761, hsa-miR-4779, hsa-miR-3686, hsa-miR-6763-5p, hsa-miR-3619-5p, hsa-miR-586, hsa-miR-5692c, hsa-miR-569, hsa-miR-548an, hsa-miR-498-5p, hsa-miR-5582-3p, hsa-miR-6825-5p, hsa-miR-939-5p, hsa-miR-6793-5p, hsa-miR-4745-5p,
hsa-miR-339-5p, hsa-miR-4763-3p, hsa-miR-6077, hsa-miR-149-3p, hsa-miR-324-3p, hsa-miR-3150a-3p, hsa-miR-208a-5p, hsa-miR-3666, hsa-miR-615-3p, hsa-miR-6126, hsa-miR-6753-3p, hsa-miR-4782-5p, hsa-miR-200c-3p, hsa-miR-196a-5p, hsa-miR-548az-3p, hsa-miR-4768-5p, hsa-miR-182-5p, hsa-miR-3175, hsa-miR-5700, hsa-miR-513a-5p, hsa-miR-548at-5p, hsa-miR-4472, hsa-miR-5010-5p, hsa-miR-6790-5p, hsa-miR-1909-3p,
hsa-miR-152-3p, hsa-miR-525-5p, hsa-miR-301a-3p, hsa-miR-4685-5p, hsa-miR-3182, hsa-miR-6734-3p, hsa-miR-6732-5p, hsa-miR-193b-5p, hsa-miR-92a-3p, hsa-miR-1271-5p, hsa-miR-6510-5p, hsa-miR-3191-3p, hsa-miR-4259, hsa-miR-4270, hsa-miR-6879-5p, hsa-miR-1275, hsa-miR-208b-5p, hsa-miR-6809-3p, hsa-miR-6513-5p, hsa-miR-7852-3p, hsa-miR-548f-3p, hsa-miR-6731-5p, hsa-miR-382-5p, hsa-miR-6831-5p, hsa-miR-625-5p,
hsa-miR-1207-5p, hsa-miR-16-5p, hsa-miR-181c-5p, hsa-miR-6083, hsa-miR-1226-3p, hsa-miR-6735-5p, hsa-miR-6507-5p, hsa-miR-5692b, hsa-miR-1321, hsa-miR-4760-5p, hsa-miR-301b-3p, hsa-miR-3614-3p, hsa-miR-199a-5p, hsa-miR-516b-5p, hsa-miR-3123, hsa-miR-3927-3p, hsa-miR-6870-5p, hsa-miR-6810-5p, hsa-miR-484, hsa-miR-548e-3p, hsa-miR-30d-3p, hsa-miR-17-3p, hsa-miR-769-3p, hsa-miR-302d-5p, hsa-miR-4739,
hsa-miR-6785-5p, hsa-miR-4457, hsa-miR-3616-3p, hsa-miR-5706, hsa-miR-24-3p, hsa-miR-1299, hsa-miR-27a-3p, hsa-miR-181a-5p, hsa-miR-335-5p, hsa-miR-1277-5p, hsa-miR-7113-5p, hsa-miR-6883-5p, hsa-miR-3152-5p, hsa-miR-656-3p, hsa-miR-582-5p, hsa-miR-6722-3p, hsa-miR-425-5p, hsa-miR-98-5p, hsa-miR-506-3p, hsa-miR-101-3p, hsa-miR-5698
